Organism: Homo sapiens
Source: DSigDB
Evidence: text mining of abstracts

Genes named with it (1):
- KSR1 (kinase suppressor of ras 1): PMID 22446117, 21525710, 21324209, 22281015, 22019290, 23462075

Compound: Panstreptin
